ZNF189 (zinc finger protein 189)
Homo sapiens, ChEA3 tissue library, hematopoietic

Content: genes co-expressed with the factor in samples of this tissue

Co-expressed genes (300):
CLPTM1LP1, RP11-408E5.8, AP000563.2, AC103564.6, SNAPC3, RP11-57A19.4, CD320, RXRG, PXK, RNF126, MAIP1, CU104787.1, RP11-629B11.4, RP11-640N20.9, RBMX2P3, SGSH, UBE2Q2, TRAV9-1, EXOGP1, RABL6, LACTB, PRSS42P, MED28P1, ANTXR2, CELA3A,
RPAIN, LA16C-60G3.5, RP11-536C10.13, PRAMEF15, CFAP410, RP11-478C6.2, PRAF2, RPL30P10, RP11-409O11.3, NOP10, RP5-1106H14.1, ARMC6, DCXR, AC024592.12, TEX55, UBE2V1P11, DENND5A, WFDC8, CLUH, LHX1, ADGRV1, RP11-368M16.7, PTPN18, RP11-93K22.1, RP11-167N4.4,
TRGVB, HCRT, GML, HCST, XTBD1P1, TMEM92, ARL14, CASQ2, NDUFA11, GRAMD2B, ARIH2P1, RP11-511B7.1, ATP5F1D, MTCO2P18, USP17L18, GRAMD4P4, PPP4R4, SMC5, OR4C12, PEAK3, SNRPFP1, GRAMD4P8, AC002984.2, SEMG1, PDXP,
PPP4R3B, SNU13, HJURP, CGN, HMGB1P42, ANKS1B, ASB4, ACAT1, GRK6, HMGB1P41, CCPG1, XKR5, DCAF8, CHURC1-FNTB, RAB15, RP4-801G22.3, SEL1L2, HOATZ, HEBP1, RP4-682C21.2, WI2-2118C23.2, RPS20P31, NDUFAF2, MRE11, DOK3,
ZNF331, PIN1, ANKRD62, HSP90AA2P, IZUMO1, EGR4, SRPK3, C1QTNF6, RPS3AP50, CAP1, ZBTB8OSP1, RP11-66N5.2, RPL12P12, NUFIP2, ZNF674, RP11-49C9.2, UGT2B25P, CDNF, ZNF286B, BTF3L4P1, RABEP2, WTAPP1, EGLN1, RPP14, RP13-926M18.1,
HMGB1P38, POLR1A, FBXO27, DENND4B, CACHD1, AC005008.3, DUX4L19, AGBL2, ATP5MJ, NHERF1, RTF1, CSNK2A3, IKZF1, HMGN2P9, TCEAL3, DNPEP, HMGN3, CLIC4P2, WDR45B, PDCD7, PARD6G, RPS15AP24, SUCO, ITFG1, ADCY4,
RIN1, NOS2, KB-1582A10.1, HMGN1P28, COXFA4, ODR4, ZNF474, IQSEC3, SERPINA9, NUFIP1P1, CROCCP2, ARHGAP42P4, RWDD3, RFPL1, NUCB2, MS4A3, DENR, AC063976.7, SCN10A, UBE2M, RP11-550F7.1, PRKRIP1, C1orf94, FOXP3, SNRPCP3,
MATK, TMBIM4, F9, MASTL, PICK1, PJVK, MTMR6, TMEM62, RPL7AP57, CDK5RAP2, MICOS10P2, TNFRSF1A, DMC1, SLC25A24, RP11-241F15.9, TFAM, MED13L, CMAHP, MRPL28, AL008723.1, SNRPCP5, MBD3, RP11-611L7.2, HNRNPM, CDC50B,
VGLL4, RNF223, AC015977.5, RP3-507I15.1, EDC4, IPO5, DNAAF6, KL, TRIM28, SORD2P, MBD6, TAF11, EHMT1, HRH4, NDUFA5P2, KNOP1P1, CTD-2553L13.7, NUF2, RP11-290P14.2, HMGA1P3, LEP, ZNRF3, POLR2J2, RP11-745A24.1, TAF1L,
KCNK9, CLDN4, CA10, RPL7P11, RP11-76H14.5, PER3, ENO1P3, SERPINB2, ZNF883, DHX37, WIF1, KPNB1, VENTXP4, RP4-778K6.1, HROB, PTMAP3, ARL6, EDN1, FGG, PPP1R1C, SETD4, CASKP1, VN1R83P, MORC1, RPL36A,
MYEF2, SPACA7, APRT, CBX5P1, TAF8, RP4-809F18.1, CTD-2323K18.2, ZNF629, HSPB6, GAPDHP58, RPL23AP41, FXN, ZNF493, ATXN10, SLC35F3, ATP5MGP7, PISD, RNF182, PRDX5, RP11-561N12.8, DDX27, PCBP2, ZNF415, AC090283.3, ZNF644,
FCER1G, MAS1, PAXBP1, LONP2, RPL36AP39, PTK2B, RP3-449O17.1, SMIM11P1, TTR, RPS23P8, SMG1, ABCC9, RP11-524C21.1, RPS4XP7, PRDM1, AP4B1, ANKRD55, CGAS, RP11-213G2.5, RWDD4P1, UACA, RP11-488L18.1, RP3-468K18.6, RP11-440E5.1, BASP1
